Organism: Mus musculus
Source: miEAA, miRTarBase mature

microRNAs (5):
mmu-miR-149-5p, mmu-miR-15a-5p, mmu-miR-181a-5p, mmu-miR-669h-3p, mmu-miR-669k-3p

microRNA set: Rsbn1
